Signature: Lung_Olejniczak07_80genes
Species: Homo sapiens
Database: GeneSigDB
Description: Table S2b Genes on 18q21.1 through 18q23 starting from base 45704096 and ending at 74199087 with high copy numbers and p-values < 0.085 for sensitive cell lines Only regions related to copy number gains for the sensitive cell lines are listed. Of the two regions the average copy number difference between sensitive and resistant cell lines is largest for the region on chromosome 18
Tissue: Lung
Study organism: Human
Platform: affy_U133Plus2
Source paper: PMID 17426248, TableS2b1

Genes (73):
SERPINB4, MBP, SOCS6, SMAD4, ZNF516, RAB27B, GRP, PTGR3, TMX3, ZCCHC2, STARD6, SERPINB11, MALT1, SERPINB5, ZNF532, GALR1, SERPINB12, RNF152, SERPINB13, ZNF236, CNDP2, CCBE1, PHLPP1, CNDP1, CBLN2,
FBXO15, RELCH, CD226, SERPINB8, SERPINB7, SEC11C, FECH, RAX, SERPINB10, ATP8B1, MC4R, AC013759.1, BCL2, ONECUT2, TIMM21, SERPINB3, ALPK2, DOK6, TCF4, TXNL1, RTTN, PMAIP1, KDSR, DSEL, CDH7,
CPLX4, PIGN, ELAC1, NARS1, MYO5B, CFAP53, MBD1, NETO1, ME2, ST8SIA3, ZNF407, CCDC68, POLI, CDH20, VPS4B, NEDD4L, CXXC1, CCDC102B, SERPINB2, TSHZ1, DYNAP, CDH19, LMAN1
